Organism: Homo sapiens
Source: Enrichr library PFOCR Pathways 2023
Set type: genes read from a pathway figure of a published paper
Resource: https://pfocr.wikipathways.org/

Genes (10):
- ATG13 (autophagy related 13)
- ELF3 (E74 like ETS transcription factor 3)
- HIF1A (hypoxia inducible factor 1 subunit alpha)
- INSR (insulin receptor)
- IRS1 (insulin receptor substrate 1)
- RICTOR (RPTOR independent companion of MTOR complex 2)
- RPS6 (ribosomal protein S6)
- TSC1 (TSC complex subunit 1)
- TSC2 (TSC complex subunit 2)
- ULK1 (unc-51 like autophagy activating kinase 1)

Gene set: PMC4294653 F13
Study: PMC4294653
